# PMC7880341 F5

Organism: Homo sapiens
Source: Enrichr library PFOCR Pathways 2023
Set type: genes read from a pathway figure of a published paper
Resource: https://pfocr.wikipathways.org/

Genes (11):
CASP9, IK, JUN, LTA, MEI1, NLK, PTGS2, RAC1, RAF1, TNF, TRADD

Study: PMC7880341
